Phenotype: adult heart chamber
Species: Drosophila melanogaster
Database: FlyBase phenotype annotations (phenotypic class, or the anatomical structure affected)
Description: Chamber of the adult heart. Between each chamber, one or two spongy cells project inwards from the wall on each side.
Identifier: FBbt:00003156
Synonyms: heart chamber
Parent terms: is a multicellular structure; part of adult heart

Genes whose perturbation gives this phenotype (5):
- park (parkin): park<13> PMID:23620051
- ru (roughoid): ru<1> PMID:20523889
- sand (sandman): sand<e00867> PMID:30153110
- Tm2 (Tropomyosin 2): Tm2<3> PMID:16432241
- wupA (wings up A): wupA<hdp-2> PMID:16432241
